# 17676974-TableS1

Organism: Homo sapiens
Source: Harmonizome dataset GeneSigDB Published Gene Signatures
Set type: PubMedID
Association: gene-PubMedID associations by PubMedID of publication reporting gene signature
Measurement: association by data aggregation

Genes (1305):
ABCB1, ABCC1, ABCC5, ABCE1, ABHD17C, ABHD5, ABI1, ACAD10, ACADL, ACBD6, ACO1, ACOT9, ACP1, ACSL4, ACVR1, ADAM10, ADAM17, ADAM9, ADAMTS1, ADD3, ADGRL1, ADGRL4, ADI1, ADSS2, AEN,
AFTPH, AGFG1, AGL, AHCYL1, AK3, AKIRIN1, ALCAM, ALDH1A1, ALDH9A1, ALDOA, AMFR, AMPD3, ANKRD10, ANKRD13C, ANKRD17, ANKRD44, ANKRD49, ANP32E, ANXA4, ANXA5, AP2M1, AP3S1, API5, APLP2, APMAP,
APP, ARAP2, ARF1, ARF3, ARF4, ARF6, ARFGEF1, ARHGAP18, ARHGAP21, ARHGAP5, ARHGAP6, ARHGEF12, ARIH1, ARL1, ARL2BP, ARL4A, ARL6, ARL6IP1, ARL6IP5, ARL8B, ARMC1, ARMC10, ARMCX2, ARMCX3, ARPC4,
ASB3, ASB4, ASH1L, ASPA, ASPH, ATAD1, ATF1, ATF2, ATG12, ATG5, ATL2, ATP1A1, ATP1B3, ATP2A2, ATP2C1, ATP5F1A, ATP5PB, ATP6AP1, ATP6AP2, ATP6V0C, ATP6V1A, ATP6V1B2, ATP6V1C1, ATP8A1, ATXN10,
ATXN7L1, ATXN7L3B, AZIN1, BABAM2, BACH1, BAG3, BAG4, BAZ1B, BCAP29, BCL10, BCL3, BCL6, BECN1, BET1, BGN, BHLHE40, BKGD, BLTP3B, BMP4, BMPR1A, BRD1, BTK, BZW1, C21orf91, C3,
C4B, CAB39, CAB39L, CACUL1, CADM1, CALM2, CALM3, CALML4, CALR, CAMK2D, CANX, CAPN7, CAPRIN1, CAPZA2, CASP12, CAVIN1, CAVIN2, CBFB, CCDC117, CCDC47, CCDC50, CCDC71L, CCNB1, CCNC, CCNH,
CCNI, CCNJ, CCNK, CCR2, CCSER2, CCT2, CCT3, CCT6A, CCT7, CCT8, CD151, CD28, CD2AP, CD38, CD47, CD55, CD81, CD9, CDADC1, CDC42, CDC50A, CDC50B, CDC73, CDK14, CDV3,
CDYL, CEACAM1, CEBPB, CEBPZ, CFL1, CFL2, CFLAR, CHAC1, CHCHD2, CHCHD4, CHD1, CHD7, CHIC2, CHMP1A, CHMP1B, CHMP5, CHN2, CHORDC1, CHP1, CHTF8, CHUK, CIPC, CIRBP, CITED2, CKS2,
CLCA1, CLCN3, CLDN2, CLEC1B, CLEC7A, CLIC4, CLNS1A, CLTB, CLTC, CLU, CMTM6, CMTR2, CNN3, CNOT6, CNOT7, CNTN1, COA5, COP1, COPB2, COPG2, COPS2, COTL1, COX18, CPEB4, CPOX,
CPQ, CPSF2, CREM, CRISPLD1, CRK, CRNKL1, CRTAP, CRYZ, CSDE1, CSF1R, CSGALNACT1, CSGALNACT2, CSNK1D, CSNK1E, CSNK2A1, CSTF2, CTCF, CTF1, CTNNB1, CTSB, CTSC, CTSS, CTTN, CUL3, CUL9,
CXCL16, CYB561, CYP4V2, CYP51A1, CYTIP, DAG1, DARS1, DAZAP2, DBI, DCAF13, DCUN1D1, DDIT4, DDR1, DDX10, DDX19A, DDX3X, DDX3Y, DDX46, DDX50, DECR1, DENND2D, DESI2, DHCR24, DHX36, DIS3,
DLG5, DNAJA1, DNAJA2, DNAJB2, DNAJB4, DNAJC3, DNMT3A, DNTTIP2, DOCK9, DSC2, DSG2, DSP, DSTN, DUSP16, DUSP3, DUSP6, DYNLT3, DYRK1A, DZIP1, E2F5, E2F6, ECHDC1, ECPAS, EDRF1, EGLN3,
EGR1, EHD3, EHD4, EID1, EIF1AX, EIF2S2, EIF2S3, EIF3A, EIF3E, EIF3J, EIF4A2, EIF4B, EIF4E, EIF4G2, EIF5, EIF5A, EIF5B, ELAC1, ELF1, ELL2, ELMO2, ELOC, ELOVL5, ELOVL7, EMB,
EMP2, ENOPH1, ENPP4, ENPP5, ENTPD2, EPB41, EPB41L2, EPCAM, EPDR1, EPS8, ERAP1, ERCC6L2, ERGIC2, ERI1, ERO1A, ERP44, ESF1, ETF1, ETL4, ETS1, ETV3, F11R, F13A1, F2R, F2RL3,
FADS2, FAM117B, FAM120A, FAM174A, FAM174B, FAM3C, FAM43A, FAM91A1, FANCF, FAP, FBLIM1, FBXL14, FBXL3, FBXW11, FBXW2, FBXW7, FCGR2A, FECH, FERMT2, FGGY, FHDC1, FHL1, FHL2, FIGNL1, FKBP1A,
FKBP7, FKBP9, FMO5, FNBP1, FNDC4, FOS, FOSB, FOSL1, FOXA3, FOXJ3, FOXO1, FPR2, FRG1, FTSJ3, FUNDC1, FUNDC2, FUS, FUT8, FXR1, FYB1, FZD3, G3BP1, GABARAPL1, GABARAPL2, GABPB1,
GADD45A, GALNT1, GAS2, GATAD2A, GATAD2B, GBP3, GCNT2, GCOM1, GDI2, GDPD1, GEM, GFPT1, GFPT2, GHITM, GHR, GJA1, GLA, GLIPR1, GLRX, GLRX2, GLRX3, GLTP, GNA13, GNAI3, GNB1,
GNG12, GNPTAB, GNS, GOLGA4, GOLGA7, GOLIM4, GOLPH3, GOLPH3L, GOPC, GORASP2, GOT1, GPBP1, GPCPD1, GPLD1, GPR137B, GPR65, GRB10, GRHL1, GRSF1, GSPT1, GSR, GSTM1, GSTM2, GTF2A1, GTF2B,
GTPBP4, GUCY1B1, H1-0, HADH, HAT1, HBEGF, HCLS1, HDAC2, HDLBP, HERPUD1, HERPUD2, HES1, HIBADH, HIF1A, HIPK3, HK1, HK2, HLA-A, HLF, HMGB1, HMGB3, HMGCR, HMGCS1, HMGN1, HMMR,
HNRNPAB, HNRNPC, HNRNPF, HNRNPK, HNRNPL, HNRNPM, HNRNPR, HNRNPU, HP, HPCAL1, HS2ST1, HS3ST1, HS6ST1, HSD17B12, HSDL2, HSP90AA1, HSP90B1, HSPA2, HSPA4L, HSPA5, IBTK, ICAM1, ID2, ID4, IDI1,
IER3, IFI16, IFITM2, IFRD1, IFT70B, IFT80, IFT81, IGKC, IKBKG, IL10, IL17RA, IL1RAP, IL1RAPL2, IL27RA, IL6ST, IL7, ILRUN, IMMT, ING3, INTS12, IPO11, IPO4, IPO5, IPO7, IRAK1,
IRF6, IRGM, ISOC1, ITFG1, ITGA2B, ITGA3, ITGA6, ITGAV, ITGB1, ITGB2, ITPR1, IVNS1ABP, JAK1, JAM2, JUND, KANSL1, KATNA1, KCMF1, KCTD20, KCTD5, KCTD9, KDM3B, KDR, KHDC4, KHDRBS1,
KHDRBS3, KIF1B, KIF3A, KIF5B, KIFAP3, KIT, KLF10, KLF6, KLF9, KLHDC2, KLHL13, KLHL21, KPNA1, KPNA2, KPNA3, KRAS, KRCC1, KTI12, LACTB, LAMA5, LAMP2, LAP3, LAPTM4A, LAPTM5, LATS2,
LCLAT1, LCMT2, LCN2, LCP1, LCP2, LDAH, LDHA, LEPROTL1, LGALS3BP, LGALS8, LGALS9, LILRB3, LIMA1, LIN7C, LITAF, LMAN1, LMAN2, LMBRD1, LOC100129361, LONP2, LOX, LPGAT1, LPL, LRRC40, LRRC8A,
LY86, LYSMD2, LYST, MACIR, MAFK, MAGEE1, MAGOH, MAIP1, MAN1A1, MAN2A1, MAP1LC3B, MAP2K1, MAP2K3, MAP2K4, MAP2K5, MAP2K7, MAP4K5, MAPK1, MAPK6, MARCHF5, MARCKSL1, MARVELD2, MAT2B, MATN4, MBOAT2,
MCL1, MCOLN1, MDFIC, MED19, MED28, MEF2C, MEG8, MEIS1, MEIS2, MEMO1, MESD, METAP1, METAP2, MFSD1, MGAT2, MIA2, MIMS2, MINPP1, MIS12, MLF2, MLLT3, MMP14, MMP8, MOAP1, MOB1A,
MORC3, MPEG1, MPL, MPO, MRFAP1, MRGPRX3, MRPL50, MS4A6A, MSH2, MSI2, MSL1, MSMO1, MSN, MTAP, MTCH1, MTCH2, MTMR1, MTMR10, MTMR6, MTPN, MUC1, MUC13, MYCBP, MYCN, MYCT1,
MYD88, MYH9, MYLK, MYNN, MYO1D, MYO6, NAA30, NAB1, NABP1, NACC2, NAF1, NAMPT, NAP1L1, NAV2, NBEA, NBR1, NCAM1, NCAPG, NCBP2, NCK1, NDFIP1, NDFIP2, NDN, NDRG1, NEDD4,
NEDD9, NEO1, NFE2L2, NFKBIZ, NFX1, NFYA, NHERF1, NMD3, NME7, NMNAT3, NOLC1, NONO, NPTN, NR1D2, NR4A2, NRBF2, NREP, NRGN, NRROS, NSA2, NSF, NSMCE3, NSUN6, NT5C3A, NUCB1,
NUDT11, NUDT4, NUP58, NUP62, NUS1, NUSAP1, OAS3, OCLN, ODC1, OGA, OLA1, OSGIN2, OSTF1, OXR1, PA2G4, PAFAH1B1, PAFAH1B2, PAIP1, PAK1, PALS1, PANK3, PAPOLA, PAPSS2, PARN, PATZ1,
PAWR, PBX1, PBX3, PCDH7, PCLO, PCMTD1, PCP4L1, PDCD6IP, PDE4B, PDHA1, PDIA3, PDLIM5, PECR, PERP, PEX11A, PEX13, PFN2, PGAM1, PGAM5, PGAP4, PHAX, PHF8, PHKA1, PHLDA1, PHLPP1,
PHTF2, PICALM, PIK3R1, PIM2, PIP4K2A, PIP4P2, PIP5K1B, PIP5K1C, PITPNB, PITPNC1, PJA2, PKM, PLA2G4A, PLBD1, PLEK, PLEKHA1, PLEKHA3, PLEKHB2, PLOD2, PLRG1, PLS3, PLSCR2, PLXNC1, PMAIP1, PMP22,
PNPLA8, PODXL, POGLUT1, POGLUT2, PON2, PPAT, PPIC, PPM1A, PPM1B, PPP1CB, PPP1R18, PPP1R2, PPP2CA, PPP2R1A, PPP2R2A, PPP2R5C, PPP3R1, PPP6C, PRCP, PRDM1, PREPL, PRG2, PRICKLE1, PRKAG2, PRKCA,
PRKCH, PRKG1, PROS1, PRPF40A, PRPS1, PRR13, PRUNE1, PRXL2A, PSAT1, PSEN1, PSMA1, PSMA8, PSMB7, PSMC5, PSMD1, PSMD11, PSME3, PSME4, PSMG2, PTBP3, PTCH1, PTDSS1, PTGER3, PTGER4, PTGES3,
PTGR2, PTGS2, PTK2B, PTN, PTP4A1, PTP4A2, PTPN12, PTPN2, PTPRK, PUM1, PUM2, PURB, PVR, PYGL, QSOX1, RAB10, RAB11A, RAB14, RAB18, RAB27B, RAB2A, RAB32, RAB6A, RAB7A, RABGEF1,
RAC1, RAD18, RAD21, RAD23B, RALA, RAMP2, RANBP9, RAP1B, RAP1GDS1, RAP2C, RASSF3, RBBP6, RBBP8, RBL2, RBM12, RBM22, RBM25, RBPJ, RBPMS2, RCAN1, RCBTB2, RCN1, RCN2, RCOR1, RDX,
REL, RESF1, REST, RFK, RGS18, RHOJ, RIDA, RIN2, RIOK2, RIPK4, RMDN3, RND3, RNF103, RNF11, RNF111, RNF115, RNF128, RNF13, RNF141, RNF145, RNF19B, RNGTT, RNMT, ROCK1, RORA,
RPF2, RPL23, RPL30, RPN2, RPRD1B, RPS6KA3, RRAGA, RRAGC, RRN3, RRP8, RRS1, RSRC2, RSU1, RTL8B, RTN3, RTN4, RUFY3, RUNX1, RUSC1, RYK, S100A6, S1PR1, SAT1, SC5D, SCAF11,
SCAF8, SCAMP1, SCML4, SCOC, SDC2, SDC4, SDCBP, SEC23B, SEC62, SEC63, SEH1L, SEL1L, SELENOW, SELL, SELP, SENP2, SENP6, SEPTIN2, SEPTIN7, SERBP1, SERINC1, SERINC3, SERP1, SERPINB9, SERPINE2,
SERPINI1, SERTAD2, SET, SF1, SFMBT1, SFPQ, SFR1, SGMS1, SGPL1, SGPP1, SGTA, SH3BGRL, SH3D19, SHISA5, SHOC2, SHPRH, SHROOM3, SIAE, SIAH2, SIGMAR1, SIL1, SINHCAF, SKAP2, SLAIN1, SLAMF1,
SLBP, SLC12A2, SLC12A6, SLC14A1, SLC15A4, SLC16A1, SLC1A1, SLC23A2, SLC25A15, SLC25A17, SLC25A37, SLC25A39, SLC25A46, SLC25A51, SLC30A5, SLC31A1, SLC35F5, SLC38A2, SLC39A6, SLC44A1, SLC45A3, SLC66A2, SLC6A15, SLC6A6, SLC71A2,
SLC7A5, SLC7A7, SLCO2A1, SLCO3A1, SLFN12L, SLK, SLPI, SMAD2, SMAD7, SMAP1, SMARCA2, SMARCA5, SMARCE1, SMC1A, SMC3, SMC4, SMC6, SMIM14, SMIM3, SMIM7, SMU1, SNAP23, SNORA75, SNORD11, SNORD14C,
SNRPD3, SNX3, SNX5, SNX9, SOAT1, SOCS3, SOCS6, SORBS1, SORBS3, SOS1, SPAST, SPATA6, SPCS1, SPCS2, SPCS3, SPIN1, SPINT1, SPOP, SPPL2A, SPPL3, SPRED1, SPRED2, SPRY1, SPRYD7, SPTLC1,
SQLE, SRPK2, SRPRB, SRSF1, SRSF10, SRSF3, SRSF5, SS18, SSBP1, SSR3, ST13, ST3GAL1, ST3GAL6, ST6GALNAC4, ST7L, STAG2, STAM, STARD3NL, STAT4, STAU2, STK24, STOM, STRN3, STT3A, STT3B,
STX12, STX7, STXBP3, SUCLA2, SULT1A1, SUMF1, SUMO1, SUMO3, SUZ12, SYNPO, SYPL1, TAB2, TAB3, TAC1, TACSTD2, TADA1, TAF10, TAF13, TANC1, TAOK3, TARS1, TASP1, TAX1BP1, TBC1D15, TBC1D23,
TBL1X, TBL1XR1, TC2N, TCERG1, TEK, TENT5C, TEX2, TFAM, TFEC, TFG, TFPI, TGFB1, TGFBI, TGIF1, TGS1, THBD, THBS1, THOC2, TIAM1, TIE1, TIFA, TIMM29, TIMM8A, TIMP3, TIPARP,
TIPRL, TKT, TLCD4, TLE3, TLK2, TLR4, TM2D3, TM4SF1, TM9SF2, TM9SF3, TM9SF4, TMED2, TMED7, TMEM106C, TMEM123, TMEM135, TMEM165, TMEM168, TMEM230, TMEM33, TMEM38B, TMEM41B, TMEM47, TMEM50B, TMEM70,
TMOD3, TMX1, TNFAIP8, TNFRSF21, TNKS2, TNPO1, TOB2, TOMM70, TOP1, TOR1AIP2, TOX, TP53RK, TPD52, TPM3, TPM4, TPP2, TRA2B, TRAF3, TRAM1, TRIAP1, TRIB1, TRIB2, TRIM16, TRIM2, TRIM24,
TRIM32, TRIM37, TRPC1, TSC22D1, TSC22D3, TSN, TSNAX, TSPAN14, TSPAN6, TSPYL4, TSR1, TTC14, TTC3, TTC33, TTL, TUBA4A, TUFT1, TWSG1, TXNRD1, U2SURP, UBA3, UBE2D2, UBE2D3, UBE2E2, UBE2F,
UBE2G1, UBE2J1, UBE2L3, UBE2N, UBE2W, UBQLN1, UCHL5, UGCG, UGP2, UHMK1, ULK2, USP14, USP15, USP33, USP38, USP9X, UTP6, UXS1, VAMP3, VAMP7, VAPA, VAT1, VAV3, VLDLR, VMA21,
VMP1, VOPP1, VPS35, VPS37C, VPS4A, VPS54, VWA5A, WAC, WBP11, WDR1, WDR13, WDR26, WDR36, WEE1, WLS, WNK1, WSB2, WWP1, WWTR1, XBP1, XK, XPO7, YAF2, YBX3, YIPF4,
YME1L1, YPEL5, YTHDC1, YTHDF1, YWHAE, YWHAG, YWHAQ, YWHAZ, ZBTB1, ZBTB44, ZBTB7A, ZC3H14, ZC3H15, ZC3H7A, ZFAND5, ZFP36, ZFR, ZFX, ZG16, ZMYND11, ZNF334, ZNF354A, ZNF445, ZNF518B, ZNF521,
ZNF638, ZNF706, ZUP1, ZWINT, ZYX

Study: PMID:17676974
Link: http://genesigdb.org/genesigdb/signaturedetail.jsp?signatureId=17676974-TableS1
